SAM complex (GO:0001401)
Mus musculus, miEAA, GO Annotations indirect mature

microRNAs (10):
mmu-miR-329-3p mmu-miR-362-3p mmu-miR-466o-3p mmu-miR-501-3p mmu-miR-500-3p mmu-miR-26a-5p mmu-miR-466i-3p mmu-miR-466f-3p mmu-miR-466m-3p mmu-miR-466q
